Organism: Saccharomyces cerevisiae S288C
Source: Saccharomyces Genome Database phenotype annotations

Genes whose perturbation gives this phenotype (1):
- BAP2 (branched-chain amino acid permease BAP2): null, classical genetics PMID:7495881

Phenotype: nutrient uptake: decreased (leucine)
Parent terms: is a nutrient uptake: decreased
